PYRIMETHAMINE
Homo sapiens, DGIdb

Targets (11):
- ACP1 (acid phosphatase 1): DTC
- AR (androgen receptor): DTC
- DHFR (dihydrofolate reductase): DTC
- FOLR1 (folate receptor alpha): TTD
- GSTP1 (glutathione S-transferase pi 1): PharmGKB
- HEXA (hexosaminidase subunit alpha): DTC
- IDH1 (isocitrate dehydrogenase (NADP(+)) 1): DTC
- IKBKG (inhibitor of nuclear factor kappa B kinase regulatory subunit gamma): PharmGKB
- IL2 (interleukin 2): NCI
- SLC47A1 (solute carrier family 47 member 1): inhibitor; GuideToPharmacology
- STAT3 (signal transducer and activator of transcription 3): DTC
